# APILIMOD-UP SARS-COV-2-S3-5

Organism: Homo sapiens
Source: Enrichr library Enrichr Users Contributed Lists 2020
Set type: gene lists contributed by users
Resource: https://maayanlab.cloud/Enrichr

Up-regulated or higher (43):
- BHLHE40 (basic helix-loop-helix family member e40)
- IER3 (immediate early response 3)
- ODC1 (ornithine decarboxylase 1)
- KLF10 (KLF transcription factor 10)
- BTG1 (BTG anti-proliferation factor 1)
- PPP1R15A (protein phosphatase 1 regulatory subunit 15A)
- GPBP1 (GC-rich promoter binding protein 1)
- SOCS3 (suppressor of cytokine signaling 3)
- ZFP36 (ZFP36 zinc finger CCCH-type)
- DDIT3 (DNA damage inducible transcript 3)
- MDM2 (MDM2 proto-oncogene)
- TIPARP (TCDD inducible poly(ADP-ribose) polymerase)
- ID3 (inhibitor of DNA binding 3)
- EGR2 (early growth response 2)
- FOS (Fos proto-oncogene, AP-1 transcription factor subunit)
- BTG2 (BTG anti-proliferation factor 2)
- PIM1 (Pim-1 proto-oncogene, serine/threonine kinase)
- IER2 (immediate early response 2)
- IRF1 (interferon regulatory factor 1)
- ATF3 (activating transcription factor 3)
- JUNB (JunB proto-oncogene, AP-1 transcription factor subunit)
- NFKBIZ (NFKB inhibitor zeta)
- MCL1 (MCL1 apoptosis regulator, BCL2 family member)
- CCNL1 (cyclin L1)
- CEBPB (CCAAT enhancer binding protein beta)
- CXCL1 (C-X-C motif chemokine ligand 1)
- SDC4 (syndecan 4)
- CXCL2 (C-X-C motif chemokine ligand 2)
- TNF (tumor necrosis factor)
- GADD45B (growth arrest and DNA damage inducible beta)
- MAFF (MAF bZIP transcription factor F)
- CD83 (CD83 molecule)
- EGR1 (early growth response 1)
- IER5 (immediate early response 5)
- GADD45A (growth arrest and DNA damage inducible alpha)
- NR4A1 (nuclear receptor subfamily 4 group A member 1)
- TNFAIP3 (TNF alpha induced protein 3)
- PTGS2 (prostaglandin-endoperoxide synthase 2)
- NFKBIA (NFKB inhibitor alpha)
- NFKBID (NFKB inhibitor delta)
- CSRNP1 (cysteine and serine rich nuclear protein 1)
- JUN (Jun proto-oncogene, AP-1 transcription factor subunit)
- CXCL3 (C-X-C motif chemokine ligand 3)
